Organism: Homo sapiens
Source: Harmonizome dataset HPO Gene-Disease Associations
Set type: phenotype
Association: gene-phenotype associations by mapping disease genes to disease phenotypes
Measurement: association by data aggregation

Genes (893):
AAAS, AASS, ABAT, ABCA5, ABCC8, ABCC9, ABCD1, ABCD3, ACADM, ACADS, ACADSB, ACO2, ACOX1, ACSF3, ACTA2, ACTB, ACTG1, ACVR1, ACVRL1, ACY1, ADA2, ADAMTSL2, ADAR, ADGRG1, ADGRV1,
ADK, ADNP, ADRA2B, ADSL, AFG3L2, AGA, AHI1, AIFM1, AIMP1, AIPL1, AKT1, AKT2, AKT3, ALDH18A1, ALDH3A2, ALDH4A1, ALDH5A1, ALDH7A1, ALDOB, ALG1, ALG11, ALG13, ALG2, ALG3, ALG6,
ALG9, ALMS1, ALPL, AMACR, AMER1, AMPD2, AMT, ANK1, ANK3, ANKH, ANKRD11, ANOS1, AP1S2, AP4E1, APP, AQP2, ARFGEF2, ARG1, ARHGAP31, ARHGEF9, ARID1A, ARID1B, ARL13B, ARNT2, ARSA,
ARVCF, ARX, ASAH1, ASCL1, ASL, ASNS, ASPA, ASPM, ASPNAT, ASS1, ASXL1, ATIC, ATM, ATN1, ATP10A, ATP13A2, ATP1A2, ATP1A3, ATP2A2, ATP6AP2, ATP6V0A2, ATP7A, ATP8A2, ATR, ATRX,
ATXN10, AUH, AVPR2, B3GALNT2, B3GLCT, B3GNT1, B9D1, BCAP31, BCKDHA, BCKDHB, BCKDK, BCOR, BCR, BCS1L, BDNF, BMP2, BMP4, BOLA3, BRAF, BRAT1, BSCL2, BTD, BUB1, BUB1B, BUB3,
C12orf57, C4A, CA8, CACNA1A, CACNA1D, CAMKMT, CARD9, CASK, CASQ2, CASR, CBS, CC2D2A, CCBE1, CCDC88C, CCM2, CCND2, CCNQ, CD96, CDKL5, CEP164, CEP290, CEP41, CEP57, CHD2, CHD7,
CHKB, CHL1, CHN1, CHRNA2, CHRNA4, CHRNA7, CISD2, CLCF1, CLDN16, CLEC7A, CLIC2, CLN3, CLN5, CLN6, CLN8, CLPP, CNTN2, CNTN4, CNTNAP2, COA5, COG4, COG6, COG8, COL18A1, COL4A1,
COL4A2, COMT, COQ2, COQ6, COQ8A, COQ9, COX10, COX14, COX15, COX20, COX6B1, COX7B, CPA6, CPLANE1, CPS1, CPT1A, CPT2, CRB1, CRBN, CREBBP, CRH, CRKL, CRLF1, CRPPA, CRX,
CSPP1, CSTB, CTC1, CTLA4, CTSA, CTSD, CTSF, CUL4B, CYFIP1, CYP27A1, CYP27B1, D2HGDH, DBH, DBT, DCX, DGUOK, DHCR24, DHCR7, DHFR, DIS3L2, DLD, DLG3, DNAJC5, DNAJC6, DNASE1L3,
DNMT3A, DOCK6, DOLK, DPAGT1, DPM1, DPM2, DPYD, DPYS, DSG4, DUSP6, DYNC1H1, DYRK1A, EARS2, ECM1, EDN3, EFTUD2, EGF, EHMT1, EIF2AK3, EIF2B1, EIF2B2, EIF2B3, EIF2B4, EIF2B5, ELOVL4,
ELP1, EMG1, EMX2, ENG, EOGT, EPG5, EPM2A, ERCC1, ERCC2, ERCC5, ERCC6, ERCC8, ERLIN2, ERMARD, ESCO2, ETHE1, EXOSC3, EZH2, FA2H, FADD, FAM111A, FAM20A, FARS2, FASTKD2, FAT4,
FBP1, FBXL4, FEZF1, FGF17, FGF23, FGF8, FGFR1, FGFR2, FGFR3, FH, FIG4, FKRP, FKTN, FLII, FLNA, FLRT3, FMR1, FOLR1, FOXG1, FOXRED1, FTO, FTSJ1, FUCA1, FXYD2, GABRA1,
GABRB3, GABRD, GABRG2, GAD1, GALC, GAMT, GATA3, GATA4, GATA6, GBA1, GCDH, GCH1, GCK, GCM2, GCSH, GDF2, GDF6, GDNF, GFAP, GFM1, GJA1, GJC2, GK, GLA, GLB1,
GLDC, GLI2, GLI3, GLRA1, GLRB, GLUD1, GLUL, GLYCTK, GM2A, GMPPA, GMPPB, GNAO1, GNAQ, GNAS, GNE, GNS, GOSR2, GP1BB, GPC3, GPC4, GPHN, GPSM2, GRIA3, GRIN2A, GRM1,
GRN, GSS, GUCY1A1, GUCY2D, GYS1, GYS2, HADH, HAX1, HCCS, HCN1, HDAC4, HDAC8, HEPACAM, HERC2, HESX1, HEXA, HGSNAT, HIC1, HIRA, HLA-B, HLA-DPB1, HLCS, HMBS, HMGCS2, HNF1B,
HPD, HRAS, HS6ST1, HSD17B10, HSD17B4, HSPD1, HYCC1, IDH2, IDS, IER3IP1, IFIH1, IKBKG, IL10, IL12B, IL12RB2, IL17F, IL17RA, IL17RD, IL1RAPL1, IL23R, IMPDH1, INPP5E, INS, INSR, IQCB1,
IVD, JAK2, JAM3, KANSL1, KAT6B, KCNA1, KCNAB2, KCNJ1, KCNJ10, KCNJ11, KCNJ13, KCNMA1, KCNQ2, KCNQ3, KCNT1, KCTD7, KDM5C, KDM6A, KIF11, KIF2A, KIF4A, KIF5C, KIF7, KIFBP, KISS1R,
KLLN, KMT2A, KMT2D, KPTN, KRAS, KRIT1, KRT81, KRT83, KRT86, L1CAM, L2HGDH, LAMA2, LAMB1, LAMC3, LARGE1, LBR, LCA5, LETM1, LGI1, LHX1, LHX4, LIAS, LIG4, LMBRD1, LMNB2,
LRAT, LRP2, LRPPRC, LYST, MAGEL2, MAMLD1, MAN1B1, MANBA, MAPK1, MBD5, MBTPS2, MC1R, MC2R, MCCC1, MCPH1, MECP2, MED12, MED17, MEF2C, MEFV, MEGF10, MEIS2, METTL23, MFSD8, MGAT2,
MGP, MID2, MKS1, MLC1, MLH1, MLX, MLYCD, MMAA, MMACHC, MMADHC, MMUT, MOCS1, MOGS, MPC1, MPDU1, MPDZ, MPL, MPST, MRPS22, MSH2, MSH6, MSX2, MT-CO1, MT-CO2, MT-CO3,
MT-ND1, MT-ND4, MT-ND5, MT-ND6, MT-TF, MT-TH, MT-TK, MT-TL1, MT-TP, MT-TQ, MT-TS1, MT-TS2, MT-TW, MTFMT, MTHFR, MTM1, MTO1, MTR, MTRR, MVK, MYH3, MYO5A, NAA10, NAGA, NAGLU,
NAGS, NALCN, NDE1, NDN, NDP, NDUFA1, NDUFA10, NDUFA11, NDUFA12, NDUFA2, NDUFA9, NDUFAF1, NDUFAF2, NDUFAF3, NDUFAF4, NDUFAF5, NDUFAF6, NDUFB3, NDUFB9, NDUFS1, NDUFS2, NDUFS3, NDUFS4, NDUFS6, NDUFS7,
NDUFS8, NDUFV1, NDUFV2, NECTIN1, NELFA, NEU1, NEXMIF, NF1, NFIX, NHLRC1, NIN, NIPA1, NIPBL, NLGN4X, NMNAT1, NOD2, NOTCH1, NOTCH3, NPC1, NPC2, NPHP1, NR4A2, NRAS, NSD1, NSD2,
NSDHL, NSMF, NSUN2, NTNG1, NUBPL, OCA2, OCLN, OCRL, OFD1, OPHN1, OTC, OTX2, PAFAH1B1, PAH, PAK3, PAX2, PC, PCCA, PCCB, PCDH19, PCK1, PCNT, PDCD10, PDE6D, PDGFB,
PDGFRB, PDHA1, PDHX, PDP1, PDSS2, PET100, PEX1, PEX10, PEX11B, PEX12, PEX13, PEX14, PEX16, PEX19, PEX2, PEX26, PEX3, PEX5, PEX6, PEX7, PGAP1, PGAP2, PGAP3, PGK1, PHF6,
PHGDH, PHOX2B, PIEZO2, PIGA, PIGL, PIGM, PIGN, PIGO, PIGT, PIGV, PIK3CA, PIK3R2, PLA2G6, PLCB1, PLP1, PMM2, PMS2, PNPO, POLG, POLG2, POMC, POMGNT1, POMGNT2, POMK, POMT1,
POMT2, PPM1B, PPT1, PQBP1, PRDM16, PREPL, PRF1, PRICKLE1, PRICKLE2, PROC, PRODH, PROK2, PROKR2, PROP1, PRPS1, PRRT2, PRTN3, PSAP, PSAT1, PSEN1, PSMB8, PTCH1, PTEN, PTF1A, PTH,
PTPN22, PTS, QARS, QDPR, RAB18, RAB27A, RAB39B, RAB3GAP1, RAB3GAP2, RAD21, RAI1, RANBP2, RARS2, RBM8A, RBPJ, RD3, RDH12, RECQL4, RET, RFT1, RNASEH2A, RNASEH2B, RNASEH2C, RNASET2, RNF213,
RNU4ATAC, ROBO3, ROGDI, RPE65, RPGRIP1, RPGRIP1L, RPIA, RPS6KA3, RRM2B, RTTN, RUBCN, RXYLT1, RYR2, SAMHD1, SATB2, SC5D, SCARB2, SCN1A, SCN1B, SCN2A, SCN8A, SCN9A, SDHA, SDHAF1, SDHB,
SDHC, SDHD, SEMA3A, SEPSECS, SERAC1, SERPINI1, SETBP1, SGSH, SH2B1, SHANK3, SHH, SIX3, SKI, SLC12A1, SLC12A3, SLC12A6, SLC13A5, SLC16A1, SLC17A5, SLC19A2, SLC19A3, SLC1A3, SLC20A2, SLC25A1, SLC25A12,
SLC25A15, SLC25A19, SLC25A20, SLC25A22, SLC2A1, SLC33A1, SLC35A2, SLC35A3, SLC35C1, SLC3A1, SLC46A1, SLC52A2, SLC52A3, SLC6A19, SLC6A5, SLC6A8, SLC9A6, SMAD4, SMARCA2, SMARCA4, SMARCB1, SMARCE1, SMC1A, SMC3, SMS,
SNAP29, SNIP1, SNRPN, SOX10, SOX11, SOX2, SOX3, SPATA7, SPG11, SPINK5, SPR, SPRY4, SPTAN1, SRPX2, ST3GAL3, ST3GAL5, STAMBP, STAT1, STAT4, STS, STT3A, STT3B, STX11, STXBP1, SUCLA2,
SUCLG1, SUMF1, SUOX, SURF1, SYN1, SYNGAP1, SYP, SZT2, TACO1, TACR3, TAT, TBC1D20, TBC1D24, TBCE, TBP, TBX1, TCF4, TCIRG1, TCTN1, TCTN2, TCTN3, TECPR2, TFAP2A, THPO, TK2,
TLR4, TMEM138, TMEM165, TMEM216, TMEM231, TMEM237, TMEM67, TMEM70, TMLHE, TP53, TPK1, TPP1, TRAF3IP2, TRAPPC9, TREM2, TREX1, TRPM6, TRPV3, TSC1, TSC2, TSEN2, TSEN54, TSFM, TTR, TUBA1A,
TUBA8, TUBB2A, TUBB2B, TUBB3, TUBB4A, TUBG1, TUBGCP6, TULP1, TWIST1, TWNK, TYROBP, UBA1, UBB, UBE2A, UBE3A, UFD1, UGT1A1, UPB1, UPF3B, UQCC2, VARS2, VDR, VLDLR, VPS13A, VPS13B,
VPS53, VRK1, WDR11, WDR45, WDR62, WDR81, WFS1, WWOX, XK, XPNPEP3, YWHAE, ZBTB18, ZBTB20, ZC4H2, ZDHHC9, ZEB2, ZNF423, ZSWIM6

Gene list: seizures
Seizures are an intermittent abnormality of the central nervous system due to a sudden, excessive, disorderly discharge of cerebral neurons and characterized clinically by some combination of disturbance of sensation, loss of consciousness, impairment of psychic function, or convulsive movements. The term epilepsy is used to describe chronic, recurrent seizures. (Human Phenotype Ontology, HP_0001250)
Link: http://compbio.charite.de/hpoweb/showterm?id=HP:0001250
